Organism: Homo sapiens
Source: miEAA, GO Annotations indirect mature

microRNAs (5):
hsa-miR-1183 hsa-miR-20b-3p hsa-miR-3156-3p hsa-miR-4301 hsa-miR-4703-3p

microRNA set: protein-lipid complex (GO:0032994)
